# Skin (part 1 of 6)

Organism: Homo sapiens
Source: Enrichr library Jensen TISSUES
Set type: genes or proteins expressed in a tissue or cell type
Resource: http://tissues.jensenlab.org/

Genes (15574):
61E3, A-575C2, A1BG, A1CF, A2A3Q1, A2BGT6, A2M, A2ML1, A4D104, A4D1Z2, A4D251, A4GALT, A6NFM0, A8MUH5, A8MW02, A8MZ04, AAAS, AACS, AADAC, AADACL2, AADACL4, AADAT, AAGAB, AAK1, AAMDC,
AAMP, AANAT, AAR2, AARD, AARS1, AARS2, AASDH, AASDHPPT, AASS, AATF, ABAT, ABCA1, ABCA10, ABCA12, ABCA13, ABCA2, ABCA3, ABCA5, ABCA6, ABCA7, ABCA8, ABCA9, ABCB1, ABCB10, ABCB4,
ABCB5, ABCB7, ABCB8, ABCB9, ABCC1, ABCC10, ABCC11, ABCC12, ABCC2, ABCC3, ABCC4, ABCC5, ABCC8, ABCC9, ABCD1, ABCD2, ABCD3, ABCD4, ABCE1, ABCF1, ABCF2, ABCF3, ABCG1, ABCG2, ABCG4,
ABCG5, ABCG8, ABHD1, ABHD10, ABHD11, ABHD12, ABHD12B, ABHD13, ABHD14B, ABHD15, ABHD17A, ABHD17B, ABHD17C, ABHD18, ABHD2, ABHD3, ABHD4, ABHD5, ABHD6, ABHD8, ABI1, ABI2, ABI3, ABI3BP, ABITRAM,
ABL1, ABL2, ABLIM1, ABLIM2, ABLIM3, ABR, ABRA, ABRACL, ABRAXAS1, ABRAXAS2, ABT1, ABTB1, ABTB2, ABTB3, AC002321, AC026703, AC115618, AC145205, ACAA1, ACAA2, ACACA, ACACB, ACAD10, ACAD11, ACAD8,
ACAD9, ACADL, ACADM, ACADS, ACADSB, ACADVL, ACAP1, ACAP2, ACAP3, ACAT1, ACAT2, ACBD3, ACBD4, ACBD5, ACBD6, ACCS, ACCSL, ACD, ACE, ACER1, ACER2, ACER3, ACHE, ACIN1, ACKR1,
ACKR3, ACKR4, ACLY, ACO1, ACO2, ACOD1, ACOT1, ACOT11, ACOT12, ACOT13, ACOT2, ACOT4, ACOT6, ACOT7, ACOT8, ACOT9, ACOX1, ACOX2, ACOX3, ACOXL, ACP1, ACP2, ACP3, ACP5, ACP6,
ACP7, ACRBP, ACSBG1, ACSBG2, ACSF2, ACSF3, ACSL1, ACSL3, ACSL4, ACSL5, ACSL6, ACSM1, ACSM3, ACSM4, ACSS1, ACSS2, ACTA1, ACTA2, ACTB, ACTBL2, ACTC1, ACTG1, ACTG2, ACTL6A, ACTL6B,
ACTL7A, ACTL8, ACTL9, ACTMAP, ACTN1, ACTN2, ACTN4, ACTR10, ACTR1A, ACTR1B, ACTR2, ACTR3, ACTR3B, ACTR3C, ACTR5, ACTR6, ACTR8, ACVR1, ACVR1B, ACVR1C, ACVR2A, ACVR2B, ACVRL1, ACY1, ACYP1,
ACYP2, ADA, ADA2, ADAD1, ADAM10, ADAM12, ADAM15, ADAM17, ADAM19, ADAM23, ADAM28, ADAM29, ADAM32, ADAM33, ADAM7, ADAM8, ADAM9, ADAMDEC1, ADAMTS1, ADAMTS10, ADAMTS13, ADAMTS15, ADAMTS17, ADAMTS18, ADAMTS19,
ADAMTS2, ADAMTS20, ADAMTS3, ADAMTS5, ADAMTS6, ADAMTS7, ADAMTS9, ADAMTSL1, ADAMTSL2, ADAMTSL3, ADAMTSL4, ADAMTSL4-AS1, ADAMTSL5, ADAP2, ADAR, ADARB1, ADARB2, ADAT1, ADAT2, ADAT3, ADCK1, ADCK2, ADCK5, ADCY1, ADCY10,
ADCY2, ADCY3, ADCY4, ADCY5, ADCY6, ADCY7, ADCY8, ADCY9, ADD1, ADD2, ADD3, ADGRA1, ADGRA2, ADGRA3, ADGRB2, ADGRB3, ADGRD1, ADGRE1, ADGRE2, ADGRE5, ADGRF1, ADGRF2P, ADGRF4, ADGRF5, ADGRG1,
ADGRG3, ADGRG4, ADGRG6, ADGRG7, ADGRL1, ADGRL2, ADGRL3, ADGRL4, ADH1A, ADH1B, ADH4, ADH5, ADHFE1, ADI1, ADIG, ADIPOQ, ADIPOR1, ADIPOR2, ADIRF, ADISSP, ADK, ADM, ADM2, ADM5, ADNP,
ADNP2, ADO, ADORA2B, ADORA3, ADPGK, ADPRHL1, ADPRM, ADPRS, ADRA1A, ADRA2A, ADRA2C, ADRB1, ADRB2, ADRM1, ADSL, ADSS1, ADSS2, ADTRP, AEBP1, AEBP2, AEN, AF131215, AFAP1, AFAP1L1, AFAP1L2,
AFDN, AFF1, AFF2, AFF3, AFF4, AFG1L, AFG2A, AFG2B, AFG3L2, AFMID, AFP, AFTPH, AGA, AGAP1, AGAP2, AGAP3, AGAP4, AGAP5, AGAP6, AGAP7P, AGBL1, AGBL2, AGBL3, AGBL4, AGBL5,
AGFG1, AGFG2, AGGF1, AGK, AGL, AGMAT, AGMO, AGO1, AGO2, AGO3, AGO4, AGPAT1, AGPAT2, AGPAT3, AGPAT4, AGPAT5, AGPS, AGR2, AGR3, AGRN, AGRP, AGT, AGTPBP1, AGTR1, AGTR2,
AGTRAP, AGXT, AGXT2, AHCTF1, AHCY, AHCYL1, AHCYL2, AHDC1, AHI1, AHNAK, AHNAK2, AHR, AHSA1, AHSA2P, AHSG, AHSP, AIDA, AIF1L, AIFM1, AIFM2, AIFM3, AIG1, AIM2, AIMP1, AIMP2,
AIP, AIRE, AIRIM, AJAP1, AJM1, AJUBA, AK096379, AK1, AK2, AK3, AK4, AK5, AK7, AK8, AK9, AKAP1, AKAP10, AKAP11, AKAP12, AKAP13, AKAP17A, AKAP19, AKAP6, AKAP7, AKAP8,
AKAP8L, AKAP9, AKIP1, AKIRIN1, AKIRIN2, AKNA, AKNAD1, AKR1A1, AKR1B1, AKR1B10, AKR1B15, AKR1C1, AKR1C2, AKR1C3, AKR1C8, AKR1E2, AKR7A2, AKT1, AKT1S1, AKT2, AKT3, AKTIP, AL137798, AL354898, AL583828,
AL591684, AL592170, ALAD, ALAS1, ALAS2, ALB, ALCAM, ALDH16A1, ALDH18A1, ALDH1A1, ALDH1A2, ALDH1A3, ALDH1B1, ALDH1L1, ALDH2, ALDH3A1, ALDH3A2, ALDH3B2, ALDH4A1, ALDH5A1, ALDH6A1, ALDH7A1, ALDH9A1, ALDOA, ALDOC,
ALG1, ALG10, ALG10B, ALG12, ALG13, ALG14, ALG1L1P, ALG2, ALG3, ALG5, ALG6, ALG8, ALG9, ALK, ALKAL1, ALKAL2, ALKBH1, ALKBH2, ALKBH3, ALKBH4, ALKBH5, ALKBH6, ALKBH7, ALKBH8, ALLC,
ALMS1, ALOX12, ALOX12B, ALOX15, ALOX15B, ALOX5, ALOX5AP, ALOXE3, ALPG, ALPI, ALPK1, ALPK2, ALPK3, ALPP, ALS2, ALS2CL, ALX1, ALYREF, AMACR, AMBP, AMBRA1, AMD1, AMDHD1, AMDHD2, AMER1,
AMER3, AMFR, AMH, AMIGO1, AMIGO2, AMIGO3, AMMECR1, AMMECR1L, AMN, AMN1, AMOT, AMOTL1, AMOTL2, AMPD2, AMPD3, AMPH, AMT, AMTN, AMY1A, AMY2A, AMY2B, AMZ1, AMZ2, ANAPC1, ANAPC10,
ANAPC11, ANAPC13, ANAPC15, ANAPC16, ANAPC2, ANAPC4, ANAPC5, ANAPC7, ANG, ANGEL1, ANGEL2, ANGPT1, ANGPT2, ANGPT4, ANGPTL1, ANGPTL2, ANGPTL3, ANGPTL4, ANGPTL5, ANGPTL6, ANGPTL7, ANK2, ANK3, ANKAR, ANKEF1,
ANKFN1, ANKFY1, ANKH, ANKHD1, ANKIB1, ANKK1, ANKLE1, ANKLE2, ANKMY1, ANKMY2, ANKRA2, ANKRD10, ANKRD11, ANKRD12, ANKRD13A, ANKRD13B, ANKRD13C, ANKRD13C-DT, ANKRD13D, ANKRD16, ANKRD17, ANKRD18A, ANKRD18B, ANKRD20A1, ANKRD20A2P,
ANKRD20A4P, ANKRD22, ANKRD23, ANKRD24, ANKRD26, ANKRD27, ANKRD28, ANKRD29, ANKRD30A, ANKRD30B, ANKRD31, ANKRD33, ANKRD33B, ANKRD34A, ANKRD34B, ANKRD34C, ANKRD35, ANKRD36, ANKRD36C, ANKRD37, ANKRD39, ANKRD40, ANKRD42, ANKRD44, ANKRD46,
ANKRD49, ANKRD50, ANKRD52, ANKRD53, ANKRD54, ANKRD55, ANKRD6, ANKRD61, ANKRD62, ANKRD9, ANKS1A, ANKS1B, ANKS3, ANKS4B, ANKS6, ANKUB1, ANKZF1, ANLN, ANO1, ANO10, ANO2, ANO3, ANO6, ANO7, ANO8,
ANO9, ANOS1, ANP32A, ANP32B, ANP32E, ANPEP, ANTKMT, ANTXR1, ANTXR2, ANXA1, ANXA11, ANXA2, ANXA2R, ANXA3, ANXA4, ANXA5, ANXA6, ANXA7, ANXA8, ANXA8L1, ANXA9, AOAH, AOC1, AOC2, AOC3,
AOPEP, AOX1, AP1AR, AP1B1, AP1G1, AP1G2, AP1M1, AP1M2, AP1S1, AP1S2, AP1S3, AP2A1, AP2A2, AP2B1, AP2M1, AP2S1, AP3B1, AP3D1, AP3M1, AP3M2, AP3S1, AP3S2, AP4B1, AP4E1, AP4M1,
AP4S1, AP5M1, AP5S1, AP5Z1, APAF1, APBA1, APBA2, APBA3, APBB1, APBB1IP, APBB2, APBB3, APC, APC2, APCDD1, APCS, APEH, APEX1, APEX2, APH1A, APH1B, API5, APIP, APLF, APLNR,
APLP2, APMAP, APOA1, APOA4, APOB, APOBEC2, APOBEC3A, APOBEC3C, APOBEC3D, APOBEC3G, APOBEC4, APOBR, APOC1, APOC2, APOD, APOE, APOL1, APOL2, APOL3, APOL4, APOL5, APOL6, APOLD1, APOO, APOOL,
APP, APPBP2, APPL1, APPL2, APRT, APTX, AQP1, AQP11, AQP3, AQP6, AQP7, AQP9, AQR, AR, ARAF, ARAP1, ARAP2, ARAP3, ARB2A, ARC, ARCN1, AREG, AREL1, ARF1, ARF3,
ARF4, ARF5, ARF6, ARFGAP1, ARFGAP2, ARFGAP3, ARFGEF1, ARFGEF2, ARFGEF3, ARFIP1, ARFIP2, ARFRP1, ARG1, ARGLU1, ARHGAP1, ARHGAP10, ARHGAP11A, ARHGAP11B, ARHGAP12, ARHGAP15, ARHGAP17, ARHGAP18, ARHGAP19, ARHGAP20, ARHGAP21,
ARHGAP22, ARHGAP23, ARHGAP24, ARHGAP25, ARHGAP26, ARHGAP28, ARHGAP29, ARHGAP30, ARHGAP31, ARHGAP32, ARHGAP33, ARHGAP35, ARHGAP39, ARHGAP4, ARHGAP40, ARHGAP42, ARHGAP44, ARHGAP45, ARHGAP5, ARHGAP6, ARHGAP9, ARHGDIA, ARHGDIB, ARHGDIG, ARHGEF1,
ARHGEF10, ARHGEF10L, ARHGEF11, ARHGEF12, ARHGEF15, ARHGEF16, ARHGEF17, ARHGEF18, ARHGEF19, ARHGEF2, ARHGEF25, ARHGEF26, ARHGEF28, ARHGEF3, ARHGEF35, ARHGEF37, ARHGEF38, ARHGEF39, ARHGEF4, ARHGEF40, ARHGEF5, ARHGEF6, ARHGEF7, ARHGEF9, ARID1A,
ARID1B, ARID2, ARID3A, ARID3B, ARID4A, ARID5A, ARID5B, ARIH1, ARIH2, ARK2C, ARK2N, ARL1, ARL10, ARL11, ARL13A, ARL13B, ARL14, ARL14EP, ARL15, ARL16, ARL2, ARL2BP, ARL3, ARL4A, ARL4C,
ARL4D, ARL5A, ARL5B, ARL6, ARL6IP1, ARL6IP4, ARL6IP5, ARL6IP6, ARL8A, ARL8B, ARLN, ARMC1, ARMC10, ARMC2, ARMC3, ARMC5, ARMC6, ARMC7, ARMC8, ARMC9, ARMCX1, ARMCX2, ARMCX3, ARMCX4, ARMCX5,
ARMCX6, ARMH1, ARMH3, ARNT, ARNT2, ARPC1A, ARPC2, ARPC3, ARPC4, ARPC5, ARPC5L, ARPIN, ARPP19, ARRB1, ARRB2, ARRDC1, ARRDC1-AS1, ARRDC2, ARRDC3, ARRDC4, ARSA, ARSB, ARSD, ARSF, ARSG,
ARSH, ARSI, ARSJ, ARSK, ART1, ART5, ARTN, ARV1, ARVCF, AS3MT, ASAH1, ASAH2, ASAH2B, ASAP1, ASAP2, ASAP3, ASB1, ASB12, ASB13, ASB15, ASB3, ASB4, ASB5, ASB6, ASB7,
ASB8, ASB9, ASCC1, ASCC2, ASCC3, ASCL2, ASCL3, ASCL4, ASF1A, ASF1B, ASGR1, ASGR2, ASH1L, ASH2L, ASIC2, ASIC3, ASIC4, ASIP, ASL, ASMT, ASMTL, ASNS, ASNSD1, ASPA, ASPDH,
ASPG, ASPH, ASPHD2, ASPM, ASPN, ASPNAT, ASPRV1, ASPSCR1, ASS1, ASTE1, ASTL, ASTN2, ASXL1, ASXL2, ASXL3, ATAD1, ATAD2, ATAD2B, ATAD3A, ATAD3B, ATAD5, ATAT1, ATCAY, ATE1, ATF1,
ATF2, ATF3, ATF4, ATF5, ATF6, ATF6B, ATF7, ATF7IP, ATF7IP2, ATG10, ATG101, ATG12, ATG13, ATG14, ATG16L1, ATG16L2, ATG2A, ATG2B, ATG3, ATG4A, ATG4B, ATG4C, ATG4D, ATG5, ATG7,
ATG9A, ATIC, ATL1, ATL2, ATL3, ATM, ATMIN, ATN1, ATOH7, ATOH8, ATOSA, ATOSB, ATOX1, ATP10A, ATP10B, ATP10D, ATP11A, ATP11AUN, ATP11B, ATP11C, ATP12A, ATP13A1, ATP13A2, ATP13A3, ATP13A4,
ATP13A5, ATP1A1, ATP1A1-AS1, ATP1A3, ATP1A4, ATP1B1, ATP1B2, ATP1B3, ATP1B4, ATP23, ATP2A2, ATP2A3, ATP2B1, ATP2B2, ATP2B4, ATP2C1, ATP2C2, ATP4A, ATP4B, ATP5F1A, ATP5F1B, ATP5F1C, ATP5F1D, ATP5F1E, ATP5F1EP2,
ATP5IF1, ATP5MC1, ATP5MC2, ATP5MC3, ATP5ME, ATP5MF, ATP5MG, ATP5MJ, ATP5MK, ATP5PB, ATP5PD, ATP5PF, ATP5PO, ATP6AP1, ATP6AP1L, ATP6AP2, ATP6V0A1, ATP6V0A2, ATP6V0B, ATP6V0C, ATP6V0D1, ATP6V0E1, ATP6V0E2, ATP6V1A, ATP6V1B1,
ATP6V1B2, ATP6V1C1, ATP6V1C2, ATP6V1D, ATP6V1E1, ATP6V1F, ATP6V1G1, ATP6V1H, ATP7A, ATP7B, ATP8A1, ATP8A2, ATP8B1, ATP8B2, ATP8B3, ATP8B4, ATP9A, ATP9B, ATPAF1, ATPAF2, ATPSCKMT, ATR, ATRAID, ATRIP, ATRN,
ATRNL1, ATRX, ATXN1, ATXN10, ATXN1L, ATXN2, ATXN2L, ATXN3, ATXN3L, ATXN7, ATXN7L1, ATXN7L2, ATXN7L3, AUH, AUNIP, AUP1, AURKA, AURKAIP1, AURKB, AURKC, AUTS2, AVEN, AVIL, AVL9, AVPI1,
AVPR1B, AWAT1, AXDND1, AXIN1, AXIN2, AXL, AZGP1, AZI2, AZIN1, AZIN2, AZU1, B1AKH7, B1B108, B1H0U8, B2M, B3GALNT1, B3GALNT2, B3GALT2, B3GALT5, B3GALT5-AS1, B3GALT6, B3GAT2, B3GAT3, B3GLCT, B3GNT1,
B3GNT3, B3GNT4, B3GNT5, B3GNT7, B3GNT8, B3GNT9, B4DH84, B4DJX3, B4DLE8, B4DUG6, B4GALNT3, B4GALNT4, B4GALT1, B4GALT2, B4GALT3, B4GALT4, B4GALT5, B4GALT6, B4GALT7, B5MC12, B8ZZR3, B8ZZS3, B8ZZY5, B9A019, B9D1,
B9D2, BAALC, BABAM1, BABAM2, BACE1, BACE2, BACH1, BACH2, BAD, BAG1, BAG3, BAG4, BAG5, BAG6, BAHCC1, BAHD1, BAIAP2, BAIAP2L1, BAIAP2L2, BAIAP3, BAK1, BAMBI, BANF1, BANF2, BANK1,
BANP, BAP1, BARD1, BARHL1, BARHL2, BARX2, BASP1, BATF2, BAX, BAZ1A, BAZ1B, BAZ2A, BAZ2B, BBC3, BBLN, BBOF1, BBOX1, BBS1, BBS10, BBS12, BBS2, BBS4, BBS5, BBS7, BBS9,
BBX, BCAM, BCAN, BCAP29, BCAP31, BCAR1, BCAR3, BCAS1, BCAS2, BCAS3, BCAS4, BCAT1, BCAT2, BCCIP, BCDIN3D, BCHE, BCKDHA, BCKDHB, BCKDK, BCL10, BCL11A, BCL11B, BCL2, BCL2L1, BCL2L10,
BCL2L11, BCL2L12, BCL2L13, BCL2L14, BCL2L15, BCL2L2, BCL3, BCL6, BCL6B, BCL7A, BCL7B, BCL7C, BCL9, BCL9L, BCLAF1, BCLAF3, BCO2, BCOR, BCORL1, BCR, BCS1L, BDH1, BDH2, BDKRB1, BDKRB2,
BDNF, BDP1, BECN1, BEGAIN, BEND3, BEND4, BEND5, BEND6, BEST1, BEST3, BEST4, BET1, BET1L, BEX1, BEX2, BEX3, BEX4, BEX5, BFAR, BFSP1, BGLAP, BGN, BHLHA15, BHLHA9, BHLHE22,
BHLHE23, BHLHE40, BHLHE41, BHMT, BICC1, BICD1, BICD2, BICDL1, BICDL2, BICRA, BICRAL, BID, BIK, BIN1, BIN2, BIN3, BIRC2, BIRC3, BIRC5, BIRC6, BIRC7, BIRC8, BIVM, BKGD, BLACE,
BLCAP, BLM, BLMH, BLNK, BLOC1S1, BLOC1S2, BLOC1S3, BLOC1S4, BLOC1S6, BLTP1, BLTP2, BLTP3A, BLTP3B, BLVRA, BLVRB, BLZF1, BMAL1, BMAL2, BMERB1, BMF, BMI1, BMP1, BMP2, BMP2K, BMP4,
BMP6, BMP7, BMP8B, BMPER, BMPR1A, BMPR1B, BMPR2, BMS1, BMX, BNC1, BNC2, BNIP1, BNIP2, BNIP3, BNIP3L, BNIP5, BNIPL, BOC, BOD1, BOD1L1, BOK, BOLA1, BOLA2, BOLA2B, BOLA3,
BORA, BORCS5, BORCS6, BORCS7, BPGM, BPHL, BPIFA1, BPIFB1, BPIFB3, BPIFB6, BPIFC, BPNT1, BPNT2, BPTF, BRAF, BRAP, BRAT1, BRCA1, BRCA2, BRCC3, BRD1, BRD10, BRD2, BRD3, BRD4,
BRD7, BRD8, BRD9, BRDT, BRF1, BRF2, BRI3, BRI3BP, BRICD5, BRIP1, BRIX1, BRME1, BRMS1, BRMS1L, BROX, BRPF1, BRPF3, BRS3, BRWD1, BRWD3, BSCL2, BSDC1, BSG, BSND, BSPH1,
BSPRY, BST1, BST2, BSX, BTAF1, BTBD1, BTBD10, BTBD16, BTBD19, BTBD2, BTBD3, BTBD6, BTBD7, BTBD8, BTBD9, BTC, BTD, BTF3, BTF3L4, BTG1, BTG2, BTG3, BTK, BTLA, BTN1A1,
BTN2A1, BTN2A2, BTN3A1, BTN3A2, BTN3A3, BTNL3, BTNL9, BTRC, BUB1, BUB1B, BUB3, BUD13, BUD23, BUD31, BYSL, BZW1, BZW2, C10orf55, C10orf62, C10orf67, C10orf71, C10orf88, C10orf90, C10orf95, C11orf24,
C11ORF48, C11orf52, C11orf58, C11orf65, C11orf68, C11orf86, C11orf87, C11orf96, C12orf42, C12orf43, C12orf57, C12orf60, C12orf76, C14orf119, C14orf132, C14orf39, C14orf93, C15orf32, C15orf40, C15orf61, C15orf62, C16orf46, C16orf54, C16orf78, C16orf89,
C16orf96, C17orf100, C17orf58, C17orf75, C18ORF21, C18orf32, C18orf54, C19orf12, C19orf18, C19orf25, C19orf33, C19orf38, C19orf44, C19orf47, C19orf48P, C19orf53, C1D, C1GALT1, C1GALT1C1, C1orf115, C1orf116, C1orf122, C1ORF134, C1orf141, C1orf159,
C1orf162, C1orf174, C1orf185, C1orf198, C1orf21, C1orf216, C1orf226, C1orf35, C1orf50, C1orf52, C1orf54, C1orf56, C1orf74, C1orf87, C1orf94, C1QA, C1QB, C1QBP, C1QC, C1QL2, C1QL3, C1QTNF1, C1QTNF12, C1QTNF2, C1QTNF6,
C1QTNF7, C1QTNF9, C1QTNF9B, C1R, C1RL, C1S, C20orf144, C20orf96, C21orf140, C21orf58, C21orf91, C22orf15, C22orf23, C22orf46P, C2CD2, C2CD2L, C2CD3, C2CD4B, C2CD5, C2orf15, C2orf42, C2orf66, C2orf68, C2orf69, C2orf76,
C2orf80, C3, C3orf18, C3orf36, C3orf38, C3orf52, C3orf62, C3orf70, C4BPA, C4BPB, C4orf33, C4orf36, C4orf46, C5, C5AR1, C5orf15, C5orf22, C5orf24, C5orf34, C5orf46, C5orf47, C5orf52, C5orf58, C5orf63, C6,
C6orf118, C6orf120, C6orf132, C6orf136, C6orf163, C6ORF50, C6orf52, C6orf58, C6orf62, C6orf89, C7, C7orf25, C7orf57, C8B, C8orf33, C8orf34, C8orf44, C8orf48, C8orf58, C8orf76, C8orf82, C9, C9IZ59, C9J9V8, C9JKK2,
C9JYP6, C9orf152, C9orf163, C9orf40, C9orf43, C9orf57, C9orf72, C9orf78, C9orf85, CA11, CA12, CA13, CA14, CA2, CA3, CA5B, CA6, CA7, CA9, CAAP1, CAB39, CAB39L, CABCOCO1, CABIN1, CABLES1,
CABLES2, CABP1, CABP5, CABP7, CABS1, CACFD1, CACHD1, CACNA1B, CACNA1C, CACNA1E, CACNA1F, CACNA1H, CACNA1S, CACNA2D1, CACNA2D2, CACNA2D3, CACNB1, CACNB2, CACNB3, CACNB4, CACNG1, CACNG5, CACTIN, CACUL1, CACYBP,
CAD, CADM1, CADM3, CADM4, CADPS, CADPS2, CAGE1, CALB1, CALB2, CALCOCO1, CALCOCO2, CALCR, CALCRL, CALD1, CALHM2, CALHM3, CALHM4, CALHM5, CALHM6, CALM1, CALM2, CALM3, CALML3, CALML4, CALML5,
CALML6, CALN1, CALR, CALU, CALY, CAMK1, CAMK1D, CAMK1G, CAMK2A, CAMK2D, CAMK2G, CAMK2N1, CAMK2N2, CAMK4, CAMKK1, CAMKK2, CAMKMT, CAMLG, CAMP, CAMSAP1, CAMSAP2, CAMSAP3, CAMTA1, CAMTA2, CAND1,
CAND2, CANT1, CANX, CAP1, CAPG, CAPN1, CAPN10, CAPN11, CAPN12, CAPN13, CAPN14, CAPN15, CAPN2, CAPN3, CAPN5, CAPN6, CAPN7, CAPN9, CAPNS1, CAPRIN1, CAPRIN2, CAPS, CAPS2, CAPZA1, CAPZA2,
CAPZA3, CAPZB, CARD10, CARD11, CARD14, CARD16, CARD19, CARD6, CARD8, CARD9, CARF, CARHSP1, CARINH, CARM1, CARMIL1, CARMIL2, CARMIL3, CARNMT1, CARNS1, CARS1, CARS2, CARTPT, CASC3, CASD1, CASK,
CASKIN2, CASP1, CASP10, CASP14, CASP2, CASP3, CASP4, CASP5, CASP6, CASP7, CASP8, CASP9, CASQ1, CASS4, CAST, CASTOR1, CASTOR2, CASZ1, CAT, CATIP, CATSPER2, CATSPERB, CATSPERD, CATSPERG, CATSPERQ,
CATSPERT, CATSPERZ, CAV1, CAV2, CAVIN1, CAVIN2, CAVIN3, CAVIN4, CBARP, CBFA2T2, CBFA2T3, CBFB, CBL, CBLB, CBLC, CBLL1, CBLN3, CBR1, CBR3, CBR4, CBS, CBX1, CBX2, CBX3, CBX4,
CBX5, CBX6, CBX7, CBX8, CBY1, CC2D1A, CC2D1B, CC2D2A, CCAR1, CCAR2, CCBE1, CCDC102A, CCDC102B, CCDC106, CCDC107, CCDC110, CCDC112, CCDC117, CCDC12, CCDC120, CCDC121, CCDC122, CCDC124, CCDC125, CCDC126,
CCDC127, CCDC13, CCDC134, CCDC136, CCDC137, CCDC138, CCDC14, CCDC140, CCDC141, CCDC142, CCDC144A, CCDC144NL, CCDC146, CCDC148, CCDC149, CCDC15, CCDC150, CCDC152, CCDC154, CCDC157, CCDC159, CCDC160, CCDC163, CCDC167, CCDC170,
CCDC171, CCDC172, CCDC174, CCDC175, CCDC178, CCDC18, CCDC180, CCDC182, CCDC184, CCDC185, CCDC186, CCDC190, CCDC191, CCDC198, CCDC22, CCDC24, CCDC25, CCDC27, CCDC28A, CCDC28B, CCDC3, CCDC30, CCDC32, CCDC34, CCDC38,
CCDC39, CCDC40, CCDC42, CCDC43, CCDC47, CCDC50, CCDC51, CCDC57, CCDC59, CCDC6, CCDC61, CCDC62, CCDC63, CCDC66, CCDC68, CCDC69, CCDC7, CCDC71, CCDC73, CCDC74A, CCDC77, CCDC78, CCDC8, CCDC80, CCDC81,
CCDC82, CCDC83, CCDC85A, CCDC85B, CCDC85C, CCDC86, CCDC87, CCDC88A, CCDC88B, CCDC88C, CCDC89, CCDC9, CCDC90B, CCDC91, CCDC92, CCDC93, CCDC97, CCDC9B, CCER1, CCIN, CCK, CCKAR, CCKBR, CCL1, CCL13,
CCL14, CCL15-CCL14, CCL17, CCL18, CCL19, CCL2, CCL20, CCL21, CCL22, CCL23, CCL27, CCL28, CCL5, CCM2, CCM2L, CCN1, CCN2, CCN3, CCN4, CCN5, CCNA2, CCNB1, CCNB1IP1, CCNB2, CCNC,
CCND1, CCND2, CCND3, CCNDBP1, CCNE1, CCNE2, CCNF, CCNG1, CCNG2, CCNH, CCNI, CCNI2, CCNJ, CCNJL, CCNK, CCNL1, CCNL2, CCNP, CCNQ, CCNT1, CCNT2, CCNY, CCNYL1, CCP110, CCR10,
CCR2, CCR3, CCR6, CCR7, CCR9, CCRL2, CCS, CCSAP, CCSER1, CCSER2, CCT2, CCT3, CCT4, CCT5, CCT6A, CCT6B, CCT7, CCT8, CCT8L2, CCZ1, CCZ1B, CD101, CD109, CD14, CD151,
CD163, CD164, CD164L2, CD1A, CD1B, CD1C, CD1E, CD2, CD200, CD200R1, CD207, CD209, CD244, CD248, CD274, CD276, CD2AP, CD2BP2, CD300A, CD300E, CD300LD, CD300LD-AS1, CD300LF, CD300LG, CD302,
CD320, CD33, CD34, CD36, CD37, CD3D, CD3E, CD4, CD40, CD40LG, CD44, CD46, CD47, CD48, CD5, CD52, CD53, CD55, CD58, CD59, CD5L, CD6, CD63, CD68, CD72,
CD74, CD79A, CD79B, CD81, CD82, CD83, CD86, CD8A, CD8B, CD9, CD93, CD99, CD99L2, CDA, CDADC1, CDAN1, CDC123, CDC14A, CDC14B, CDC16, CDC20, CDC20B, CDC23, CDC25A, CDC25B,
CDC25C, CDC26, CDC27, CDC34, CDC37, CDC37L1, CDC40, CDC42, CDC42BPA, CDC42BPB, CDC42BPG, CDC42EP1, CDC42EP2, CDC42EP3, CDC42EP4, CDC42EP5, CDC42SE1, CDC42SE2, CDC45, CDC50A, CDC50B, CDC5L, CDC6, CDC7, CDC73,
CDCA2, CDCA3, CDCA4, CDCA5, CDCA7, CDCA7L, CDCA8, CDCP1, CDH1, CDH11, CDH12, CDH13, CDH17, CDH18, CDH19, CDH2, CDH20, CDH22, CDH23, CDH24, CDH3, CDH4, CDH5, CDH6, CDH7,
CDH9, CDHR1, CDHR3, CDHR4, CDHR5, CDIN1, CDIP1, CDIPT, CDK1, CDK10, CDK11A, CDK12, CDK13, CDK14, CDK15, CDK16, CDK17, CDK18, CDK19, CDK2, CDK20, CDK2AP1, CDK2AP2, CDK4, CDK5,
CDK5R1, CDK5RAP1, CDK5RAP2, CDK5RAP3, CDK6, CDK7, CDK8, CDK9, CDKAL1, CDKL1, CDKL2, CDKL3, CDKL5, CDKN1A, CDKN1B, CDKN1C, CDKN2A, CDKN2AIP, CDKN2B, CDKN2C, CDKN2D, CDKN3, CDNF, CDO1, CDON,
CDPF1, CDR1, CDR2, CDR2L, CDRT15, CDRT15P3, CDRT4, CDS1, CDS2, CDSN, CDT1, CDV3, CDYL, CDYL2, CEACAM16, CEACAM18, CEACAM19, CEACAM21, CEACAM4, CEACAM5, CEACAM6, CEACAM7, CEACAM8, CEBPB, CEBPD,
CEBPE, CEBPG, CEBPZ, CEBPZOS, CECR2, CELF1, CELF2, CELF3, CELF4, CELF6, CELSR1, CELSR2, CELSR3, CEMIP, CEMIP2, CEMP1, CENATAC, CENPA, CENPB, CENPBD1P, CENPC, CENPE, CENPF, CENPH, CENPI,
CENPK, CENPL, CENPM, CENPN, CENPO, CENPP, CENPQ, CENPS-CORT, CENPT, CENPU, CENPV, CENPW, CEP104, CEP112, CEP120, CEP126, CEP128, CEP131, CEP135, CEP15, CEP152, CEP162, CEP164, CEP170, CEP170B,
CEP19, CEP192, CEP20, CEP250, CEP290, CEP295, CEP350, CEP41, CEP43, CEP44, CEP55, CEP57, CEP57L1, CEP63, CEP68, CEP70, CEP72, CEP76, CEP78, CEP83, CEP85, CEP85L, CEP89, CEP97, CEPT1,
CERCAM, CERK, CERKL, CERS2, CERS3, CERS4, CERS5, CERS6, CERT1, CES1, CES2, CES3, CES4A, CES5A, CETN1, CETN2, CETN3, CFAP107, CFAP119, CFAP126, CFAP141, CFAP144, CFAP144P1, CFAP157, CFAP20,
CFAP210, CFAP221, CFAP251, CFAP263, CFAP276, CFAP298, CFAP299, CFAP300, CFAP36, CFAP410, CFAP43, CFAP44, CFAP45, CFAP47, CFAP52, CFAP53, CFAP54, CFAP58, CFAP61, CFAP65, CFAP68, CFAP69, CFAP70, CFAP74, CFAP77,
CFAP90, CFAP92, CFAP96, CFAP97, CFAP97D1, CFB, CFD, CFDP1, CFH, CFHR1, CFI, CFL1, CFL2, CFLAR, CFP, CFTR, CGAS, CGB7, CGGBP1, CGN, CGNL1, CGREF1, CGRRF1, CH25H, CHAC1,
CHAC2, CHAD, CHADL, CHAF1A, CHAF1B, CHAMP1, CHCHD1, CHCHD2, CHCHD3, CHCHD4, CHCHD5, CHCHD6, CHCHD7, CHCT1, CHD1, CHD1L, CHD2, CHD3, CHD4, CHD5, CHD6, CHD7, CHD8, CHD9, CHDH,
CHEK1, CHEK2, CHERP, CHFR, CHGA, CHGB, CHI3L1, CHI3L2, CHIA, CHIC1, CHIC2, CHID1, CHIT1, CHKA, CHL1, CHLSN, CHM, CHML, CHMP1A, CHMP2A, CHMP2B, CHMP3, CHMP4A, CHMP4B, CHMP4C,
CHMP5, CHMP6, CHMP7, CHN1, CHN2, CHODL, CHORDC1, CHP1, CHP2, CHPF, CHPF2, CHPT1, CHRAC1, CHRD, CHRDL1, CHRDL2, CHRM1, CHRM2, CHRM3, CHRNA1, CHRNA3, CHRNA4, CHRNA5, CHRNA7, CHRNB1,
CHRNB2, CHRNB3, CHST10, CHST11, CHST12, CHST14, CHST15, CHST2, CHST3, CHST5, CHST7, CHST8, CHST9, CHSY1, CHTF18, CHTF8, CHTOP, CHUK, CHURC1-FNTB, CIAO1, CIAO2A, CIAO2B, CIAO3, CIAPIN1, CIART,
CIB1, CIB2, CIB3, CIB4, CIBAR1, CIC, CIDEA, CIDEB, CIDEC, CIITA, CILK1, CILP, CILP2, CIMAP1A, CIMAP1B, CIMAP1D, CIMAP2, CIMAP3, CIMIP2A, CIMIP2B, CIMIP2C, CIMIP4, CIMIP6, CINP, CIP2A
